# ZNF559 (zinc finger protein 559)

Organism: Homo sapiens
Source: ChEA3 tissue library, skin
Content: genes co-expressed with the factor in samples of this tissue

Co-expressed genes (300):
TCAM1P, PDCD6IPP2, FOXL2NB, TPTE2P2, RP11-124D2.7, F2RL3, AC156455.2, LILRA2, MTFMT, RP13-130D24.1, RPS6P20, TOR1AIP2, MDS2, SVOP, IYD, CEACAM22P, CATIP, TCF23, TBXA2R, TVP23C, AC110926.4, KLF2P4, TMEM266, SNTG1, YWHAQP5,
FRRS1L, RP11-153I24.5, BCL2L15, SH2D6, ATP1A4, MYT1L, HAMP, SLAMF6, ZNF557, SPIB, CABP4, ADGRD2, CFAP97D1, CTD-2521M24.4, ANXA13, RHEX, ZNF785, RP11-229P13.2, PKD1L2, OR51E2, MEFV, PLA2G2C, CDH17, FAM153CP, VSIG1,
ZNF347, CTB-134H23.3, COL28A1, BSND, AC005176.2, RP11-586D19.1, RP11-566K19.12, TLR10, CYP1A2, NWD1, ZNF345, RP11-339B9.1, SLC28A2, KLB, AC016712.1, CYP17A1, CFAP74, CTCFL, SULT2A1, NIBAN3, MKRN9P, GOLGA6L22, DAND5, SIGLEC11, ZNF843,
OTOA, ASB18, NPFFR1, SLC14A2, RP11-270M14.1, CSTL1, NR1I3, SLC36A2, POU5F1B, NOS2P3, HCAR1, ZNF382, ZNF169, RP11-624J6.2, C5AR2, ANKRD62, SLA2, IL12RB1, ZNF713, SKP1, AC105339.1, ABHD1, FCAR, SRARP, DGKB,
TMEM213, NR5A2, KCNK3, MORN3, NUGGC, PTCHD1, NLRP12, TMSB4XP4, POLN, ADRA1A, AKAP5, PDE4C, LILRA6, PDE6A, SEC22B, CTRC, RP11-307A17.2, ZBTB8B, PTGES3L, GP2, SCN3B, SLC52A1, ST18, BEND2, KCNA7,
CAPZA1, AP006285.1, AP006285.2, MTCO1P25, RP5-1000K24.2, NCMAP, AC009967.3, VENTXP4, CRX, FCRL2, PRSS40A, KCTD19, RP11-365F18.3, RPS20P22, A1BG, PDILT, AC074019.2, AARD, CTD-2554C21.2, RP11-804M7.1, KCNC2, RHBG, FLJ42102, MRPS17P1, CRPPA,
STMND1, STRN3, PSPN, PLEKHD1, APOC1P1, DMBT1L1, SPMIP5, ABCC6, FTLP2, MOBP, IFT20, ZKSCAN3, SEC14L4, CRYZL1, CASP16P, PABIR3, KIF6, MTND4P30, SLC39A9, WDR17, TRMT9B, LYRM7, TMPRSS11BNL, IZUMO2, HRH4,
RP11-551L14.4, KCNG4, CEP76, ZNF674, SLC30A2, GCC2, PRR19, DFFB, KCNAB3, CDH7, AC063976.7, ST8SIA5, CYP3A43, AL049794.1, PPP5D1P, ACSL6, C8orf34, C1orf167, AGBL4, SV2C, NAP1L6P, TERB1, RP11-169L17.3, PCDH11Y, RRN3P1,
PHACTR2, AK9, GSTT4, FAM227A, PDE6B, SLC22A11, CIMIP5, GAPDHP72, ACOXL, WDR31, USHBP1, WHAMMP3, PADI4, WBP2NL, C2orf92, KCNE1, C2orf81, ADAM29, RSBN1L, ZNF708, TLCD3B, USP8, CHST6, AL365202.1, CALM2,
CHRNB4, PHKG1, ZNF383, PNLIPRP1, RP11-809N15.3, FAM204A, CATSPERG, SCIMP, TMEM78, ANGPT4, UBE2Q2P1, ACTG1P9, GPR82, SLC7A9, TMEM150C, AC111200.2, RP11-44F14.1, CTD-2568A17.1, ZIM3, SLC11A1, CTD-2542C24.2, MSANTD1, PDZD7, LRRC36, PPP1R12A,
SLC47A1, TXNL1, BNIP3P28, TMEM236, KCNE3, PRLHR, TMEM105, CTC-281F24.3, GRM6, CCDC198, RP11-58E21.1, TM2D1, AC005281.1, HMGB1P39, SIGLEC8, TRIM73, SWSAP1, SEPTIN14, RP11-294O2.1, TRPM6, SAG, DACT3, LILRB1, CACNG8, FABP2,
ZNF844, WHAMMP2, SAR1A, HMGB1P8, FFAR4, SYCP1, OR13I1P, COX16, GALR1, RP11-644F5.10, NPAP1, ZFP14, COLEC11, FRG1HP, TAF1L, HSD17B13, OLA1P3, SERPINA10, ADGRG2, ZNF529, ACBD7, LY9, SSR1, SSTR2, RP11-583F2.1
